# RAD51 (RAD51 recombinase)

Organism: Homo sapiens
Source: TFLink, small-scale evidence

Targets (2):
- DAND5 (DAN domain BMP antagonist family member 5): inferred by curator [TRRUST]; PMID 18769160, 29087512
- SP1 (Sp1 transcription factor): inferred by curator [TRRUST]; PMID 18769160, 29087512
